Factor: MBD4 (methyl-CpG binding domain 4, DNA glycosylase) (part 7 of 11)
Species: Homo sapiens
Database: GTRD 20.06
Method: at least one ChIP-seq meta-cluster of the factor in the promoter, -1000 to +100 bp from the transcription start site

Bound genes, continued:
NONO PIH1D1 ENSG00000258440 SNORA5A RNU6-701P RPS29P26 HMGB1P50 SBSN CD81-AS1 RPL17P15 FER SNORD50B AC092171.2 FBXO9 PTPN23-DT TFEB HAVCR1 FKBP7 RPS15P2 ENSG00000250174 TMEM80 MIR5585 UNC5B ELOCP18 MIP
SYNE2 TAS2R1 TMEM245 CBR4 C2CD5 PRKAG2-AS2 ADAT3 SEC24AP1 MT-TL1 TOX ENSG00000260156 ZC3HAV1L AC025048.1 AC064805.1 IL1R1-AS1 ENSG00000239641 PHETA2 MAML1 ZNF490 ACKR3 CC2D2A AL031008.1 TRMT6 ENSG00000235079 MGC16275
PPP1R3G INTS15 BRK1 RPL4P3 AL450306.1 ENSG00000229899 RNU6-806P MRAP-AS1 MIR375 ENSG00000269749 ENSG00000244239 MYL11 C3orf70 PPP4R3B-DT CCR5 ENSG00000231334 ENSG00000246451 FARSA KIF25 SRI PREP MIR6736 GRAMD4P3 AC096734.1 KCNMB4
AC114812.2 ENSG00000251131 PIK3CB ENSG00000272694 CLIC2 LOC401703 HSPB1 ENSG00000272139 YARS2 GPN2 UPK3B PHB1P17 POMZP3 MAGT1 ENSG00000215158 LGR4 FMO5 ZFHX3-AS1 ENSG00000278802 RNU6-610P LINC00294 AP000894.4 MAP4K3 ENSG00000226819 RPL9P24
ENSG00000250322 ENSG00000236008 LINC00028 MSL2 RPUSD1 ACAA2 SYNGR3 ZMAT1 WRAP53 ENSG00000260234 RNF125 AC011933.4 AMER1 TSC22D1 ZMYND8 RN7SL496P AC096586.1 ENSG00000279567 TGOLN2 AL356481.3 AL158151.3 NLRC5 ENSG00000228445 ENSG00000259848 AC016949.1
SLC22A15 MDC1 ABCA4 MROCKI SMARCB1 ENSG00000254621 BALR6 AL669970.2 ENSG00000227036 AL691482.3 LINC01342 INPP1 SNORD14E STX1B ENSG00000251099 ENSG00000228173 SSH1 SNORA14B PLAT BBS7 ZNF880 BIN2 DGAT2 ENSG00000225400 GAPVD1
AC093424.1 UBR2 HORMAD1 ENSG00000283445 AL049796.1 GCC2-AS1 FCRL4 AC016405.2 ENSG00000276685 TMEM47 ENSG00000230832 CHRM1-AS1 SCARNA14 LINC00467 VWC2L CXXC4 MRPL19 RNF135 PITX2 ENSG00000225806 ENSG00000213783 SNX25 FBXO22 PAQR9-AS1 AC092590.1
SUV39H1 YPEL3 PDPR2P MALRD1 KRT18P37 ENSG00000281248 ZNF107 PLOD2 ENSG00000246334 ZNF548 AC087741.2 MIR3180-4 PACC1 NOC2L IRF9 UBL7-DT ENSG00000241721 ENSG00000226972 LOC102724594 CDC26 USP45 CDKN2AIP ENSG00000196096 ENSG00000213655 OR10J7P
SLC39A8 DNAAF1 RPN2 DNAJC19 XNDC1N SNX17 ZNF445 SATB2-AS1 ENSG00000279988 ENSG00000237350 AC090365.1 ENSG00000234336 ENSG00000177770 ZNF90 RGS20 LINC00339 ENSG00000248340 ENSG00000244245 NAGLU IGKV3-20 AC013401.1 ENSG00000250850 LOC124903423 STOX1 HSF2BP
MAPRE2 CHMP4C RNU6-609P FRMPD3 AC004257.1 RPL6 ENSG00000188850 GLIPR1L1 TRBV30 PRM3 MIR5680 ZNF408 CAPZB ENSG00000281100 MIR648 AL157904.1 ATP1A3 AL360089.1 DDIT4-AS1 ZNF85 ENSG00000234323 MYO1B-AS1 LOC102724768 PIK3CG AC040977.1
DNAJC15 ANKRD40CL AL513211.1 KRT17 FOXN4 ENSG00000235510 VWDE PILRB IP6K3 ATP5MF-PTCD1 LRRC74B LOC124900893 GTF3A ATP5MFP1 RPS6KB2 BOP1 DGKB DEPDC1 SLC66A1 COLGALT1 AC096759.1 ENSG00000256073 ENSG00000213888 RRAS2 NDUFA5
LOC124902827 CCDC182 AL591848.4 MIR6074 LINC00703 ENSG00000279237 SLC22A6 PSEN2 ENSG00000265750 KCNIP2-AS1 ENSG00000283366 DLGAP1 HLCS WDR74 ENSG00000267325 AC009570.1 AC019209.2 MT1P3 ELMO3 ENSG00000267517 TRAJ22 ENSG00000272865 ANKRD10 ASH2L SEPTIN7P2
SPIN3 NEK3 ENSG00000262587 ENSG00000279822 KBTBD6-DT PELATON ATF7 LUC7L RNF186 AC021483.1 NDFIP2-AS1 U62631.1 MISO1 RFX7 TBC1D8 ABCC5-AS1 HCFC1R1 RN7SL657P POLR2B LINC01915 PNP NFRKB ACTB SLC25A28 HIGD2B
ENSG00000271727 PIGQ MS4A1 RNA5SP56 CD83P1 RNU6-1010P ENSG00000258689 RNASE4 SHISA2 LINC00310 RHOH CAPN15 MOAP1 RNA5SP448 RPS15AP11 ZNF180 RPL21P64 SEPTIN5 F12 AC005730.3 BTG2-DT EPB41L4A AC020558.1 NDUFA11 ZUP1
AC073288.2 APC2 RTL3 LINC01410 MPEG1 ENSG00000254467 AC091544.5 RPL17P26 AC112219.1 RPL34P9 TMEM260 CDK5 ENSG00000232633 CSPG4BP ENSG00000250319 SPR P4HA3 AC012588.1 RPF2 ENSG00000235128 PELO REPIN1 MOB3A DNAJB6 EIF2AK3
SYT13 PCLO PRR5 LOC105373757 BMS1P4 PGR AC147067.2 ENSG00000255054 Z97198.1 RNA5SP224 MGAT4B COG5 CSKMT ANKEF1 NAMPT-AS1 TARID ENSG00000240427 EVA1B PHF21A ENSG00000142539 BET1L PSORS1C1 UGT2B7 RN7SL160P AL021707.6
MIR6508 LOC101928295 MT-ND3 AL139280.1 ENSG00000280140 MIR4446 ADSS1 ZSCAN2 ENSG00000213731 ARHGEF33 CCNG2P1 RNPC3 AKTIP DSEL ZNF468 SDC1 LOC101927259 OR2K2 CDK19 AL353615.1 ENSG00000228286 LINC01047 ENSG00000204055 AC096708.3 ADGRA3P1
NDUFAB1 AL136131.3 RALGAPB ATP2B4 PNRC1 GALNT4 NUP43 ENSG00000224664 SLC24A4 OR7E117P SMC1B AD000671.3 NTNG2 GRM1 ENSG00000263963 MPC2 ENSG00000267552 CDH16 LAMP1 NCAPH2 PLIN1 ENSG00000268088 SLC19A1 FLT1 BX072579.1
FLT3 LOC107986749 POLR2F RRP9 PTGS1 ENSG00000272969 ENSG00000223433 BMPER HAO2 PDK4 AP000282.1 ENSG00000228506 AC097534.1 KATNAL2 NIPAL2 QTRT2 FXN HLX OCIAD2 CANX ADH5 ENSG00000224160 AC073842.2 FIRRM FBN1
AC100821.2 ENSG00000280393 RPS3AP36 AC002480.2 FGF5 ZNF700 SPTLC1 LOC107986822 ENSG00000257094 XXYLT1 SLC25A19 RAB12 LOC101928628 MELTF DMXL2 FOXN3 ENSG00000258376 COIL RRM2B RBM42 MAGIX AC016737.2 ENSG00000236890 ENSG00000218483 ICE2P2
OBSCN-AS1 TASP1 RPL34P22 AC138932.2 ENSG00000266904 TK2 GFY ENSG00000260235 SMC5 ZNF850-DT AC100839.2 ENSG00000266923 TMEM86B AIRE ERC2 HECTD2 TNS3 ENSG00000228933 AC011466.3 IRAG1-AS1 OGT ENSG00000271538 BANK1 CRIP2 MIR4507
NT5C1B-RDH14 NUDCD2 MIR6512 TNRC18 STAT4-AS1 FASTKD2 CLIP1 CYP2C8 AL356481.2 HLA-H AL356740.3 AP000350.5 RPAP3 CTAGE7P AL136985.2 ENSG00000245904 NRAD1 AC068580.1 FAM181A-AS1 SERINC1 ZNF415 CYP1B1 RPS14P7 ENSG00000269476 EEF1A1P22
MIR520G SNORD113-9 GANC BICD1 RNU5B-1 RN7SL297P ZBTB43 MMAB GOLPH3 OR7E111P SHC2 USP19 SAA2 TASOR PTPRG IDI2-AS1 BABAM2 SLC25A5-AS1 AC144831.1 NOTCH2 PCDHA2 AC106874.1 CALB2 MIR5091 SNHG26
ENSG00000244331 RNU6-743P TMEM69 AC055717.2 HSPB8-AS1 AL807757.1 TRRAP LINC02983 ENSG00000267082 FIGNL1 CHTOP ENSG00000275406 CANT1 SLC2A11 IGHD1-14 ENSG00000227383 LOC105369187 AC005225.1 RPL27P1 NLRP14 ULBP2 C1QTNF1-AS1 PPP3R1 PBX1 MRPL22
ENSG00000228348 TMLHE ENSG00000261349 ENSG00000280147 RNF217 SNORD26 ATP6V0A2 NAXD-AS1 POLR1HASP RPA3 RPL17P21 ENSG00000255504 RN7SKP222 MIR4262 ENSG00000251405 SLC7A11 AC087222.1 AL137779.1 AL512649.2 PPAN-P2RY11 ENSG00000230515 AP001120.1 ASH1L TREML2 AC006435.3
CPT1C MYO5C RPS10P20 PRDX4 FAHD1 AL136987.1 AL365181.3 AL450322.1 FSCN1 ENSG00000233396 GNG5B AC005479.1 ENSG00000259280 GATAD2A AKR1D1 TXNDC9P1 SZRD1 CLDN4 ENSG00000250576 MYO1D MORC1 UHMK1 TBX18 ZNF24 AC233266.2
ENSG00000264186 UBR4 AC016876.3 ZDHHC11 OOEP TIPE2 MIR340 AC011518.1 AC008147.1 ZBTB11 TRAF7 LINC00710 CRTC1 PFDN2 MPND RASGEF1C TMEM256 AGO1 POLG2 ZNF143 AL713965.1 RORB FAS MPG ECE1
MRPL18 PLA2G7 CFAP96 AL589765.2 AL450344.3 RNASEK-C17orf49 GNAI3 ENSG00000280067 ENSG00000230658 LUZP4P1 ENSG00000225549 TMEM170A PRR29-AS1 CDCA3P1 ENSG00000259867 KLHDC9 FAM161A IGLV2-14 RALGPS2 ENSG00000274272 ENSG00000235756 TMBIM6 AL139424.1 UCHL3 ENSG00000279334
KLHDC1 ENSG00000249004 LINC00869 AC005008.2 AC010969.2 GBX2-AS1 TIMCC ZNF648 LINC01854 ONECUT1 LANCL2 DBX2 ENSG00000283623 ZNF283 KCNQ4 NIFK-AS1 CLHC1 SNORA70 SFXN1 FCRL6 ENSG00000237141 POU2F3 ENSG00000281602 CD44-DT ENSG00000226356
MIR4456 ENSG00000282199 MIR210 ENSG00000275400 OMA1 ENSG00000231211 PIR KRT18P15 BCAT2 RND2 AP002358.1 GORAB TESK1 AP002433.1 ENSG00000283411 ENSG00000217746 ACTA1 CPEB3 KIAA0319 RNU5D-1 LINC01902 AP001062.3 FOLR3P1 ENSG00000227361 PIK3CD-AS2
ADGB NDOR1 ZNF710-AS1 KITLG GOLGA2P5 ENSG00000223935 ENSG00000279781 BDNF-AS ZNF385D GPR83 PSMC1P8 ISG20L2 NBR2 RAB33B SLC2A4RG AL445248.1 LRRIQ1 KRT19 CSDC2 RNU6-410P MTMR14 HARS1 ZMYM4-AS1 LOC100289479 TGM3
LOC642361 LRG1 B9D1 HDIP1 ADAMTS14 ASF1A ESR2 IGHV3-43 ENSG00000236200 LOC124901582 RAC1 ENSG00000267400 RN7SL36P C19orf33 RCHY1 ENSG00000233820 ARHGEF38-IT1 KRT10 PABPC1 RPL26L1-AS1 TP73 SLC6A12 ORC5 RPS15AP21 FTSJ3
MRPS15 MIR7-3HG DOP1A SSR2 ENSG00000236411 AC124067.4 ENSG00000282206 LOC124904963 RNU6-1053P PPP1R3B TRAF5 AC010768.2 SDAD1 LINC00536 AC105219.2 IGF2BP2 ENSG00000270160 AL589765.6 LINC02611 RPN1 ENSG00000229642 IRAG1 VTRNA1-2 SNORA63 RPL15P11
FAM227A SNORD35B WWTR1-AS1 UPK2 CYP2C9 GPR55 SNORA70G CREB3L4 ENSG00000256030 RARA OR4S2 TCF3 ENSG00000249744 AC104984.1 ETFB YPEL5P2 SLC1A3 FXYD1 OR6S1 TIFA NF1 MIR187 SNHG7 TOLLIP-DT AC080188.1
RAB17 MAST2 CLTB ENSG00000228318 ZNF331 ENSG00000235051 ADAM29 AC008572.1 NR6A1 EDEM1 RNU6-1213P SH3RF2 ENSG00000231795 MYH3 SLC16A14 RTKN2 GCG SZT2 RPL41 MRPL4 ENSG00000267778 CHDH GANAB AL356277.2 AC124067.2
TSC22D3 SLC35A1 ENSG00000279374 LINC01903 ENSG00000234925 LINC02492 CSRP1 SV2A ENSG00000249290 ATP11B CD101 ENSG00000239528 AC105020.6 FUT3 ENSG00000227291 ALPK1 AC018761.4 LOC100533629 COA6-AS1 LINC02499 PXT1 MIR3188 EGOT COX5B ENSG00000259943
AC100791.2 RAB40B SACK1G CBR3-AS1 ENSG00000218730 DDR2 EIF4E MTFR2 NDRG2 KIF3A UBE2L3 ZHX2 COL14A1 TNFSF12 MIR3154 PHKB ENSG00000229332 GATA6 AAMP AL136298.1 AL161772.1 RABGAP1L-DT SFXN5 MRPL28 PHB1
LOC124900339 ENSG00000272273 PPP1R14A COLEC10 LRRC58 AL591441.2 ZEB2-AS1 LINC02205 PCDH7 RNU6-460P ENSG00000280671 DNAJB6P6 MIR4505 LINC00662 AC110285.5 MARCHF10 ZNF304 GRSF1 SRL CT62 C1orf87 RPS3A TTC39A AC008149.1 ID3
ENSG00000270761 TCAF1 HLA-B ENSG00000249881 ENSG00000231544 RN7SKP143 RNU6-476P RNY1P15 ENSG00000220157 SNX9 ARL2BPP10 ENSG00000281370 AC103724.3 PKDCC ZSWIM7 AL139412.1 RAB3C LAMA2 IBA57-DT RPS29P20 LINC02901 UCHL1 GRK4 GLRX ENSG00000227288
AL359881.2 VMP1 BUD31 ENSG00000231480 ENSG00000223403 P2RY11 DCST2 RAB36 RPS15A CABIN1 ENSG00000236876 TRIP6 CBFA2T3 CADM3 KIF4A CDC20B FAM110A KRT18P2 G3BP1 MAP3K15 LINC00680 ACTL6A DKFZP434A062 FGD6 MIR548H5
COL4A4 FBXL17 C3orf49 PRRG3 ENSG00000258125 ENSG00000212978 ENSG00000230415 SLC25A3 LOC105369515 UBQLN1 AKAP12 NT5M PLS3-AS1 ENSG00000234685 MAFTRR ENSG00000249307 AC012213.4 ENSG00000247049 OR4C16 SLC38A1 ENSG00000268186 TGFBR3 WDFY1 ENSG00000279629 MPZL1
FAM157A AC108134.2 DSCC1 LOC124904666 DXO ENSG00000219993 RP1L1 TRBV20OR9-2 ENSG00000260992 AC079171.1 ENSG00000270177 PFKFB3 MAGEB3 ENSG00000274798 AL356218.1 FAM111A-DT CCL14 E2F6 JARID2 DUX4L17 GNRH1 ENSG00000230284 POLN ENSG00000261147 CMTM4
ENSG00000259826 UBE2F AC091096.1 RASA3 AL121906.1 HMGN1P13 OR10T2 ENSG00000249226 PLXNA4 TAS2R4 ENSG00000229820 RBM5 ALDH1A1 RN7SL668P MRFAP1L1 AC138512.1 TRAJ4 VAV3-AS1 NKX2-5 TRAV8-3 CCDC169-SOHLH2 AC133961.1 PITX3 LINC02760 AC243967.3
ENSG00000249766 STRADA ENSG00000234964 CLP1 ENSG00000273291 SYNM UMAD1 PCBD2 AKAP1-DT AP000265.1 ENSG00000270870 ENSG00000280248 PPM1H ENSG00000216859 ENSG00000279423 DENND4A ENSG00000258881 SRSF12 ITGB7 VTA1P1 GTF2E1 PI4KB ITPKA DNAJB14 LOC105370829
ARMCX5 AL359881.3 ENSG00000258401 ENSG00000250299 MRPL9 IGHJ3P TMEM119 FBXO7 YEATS2 SNPH MUTYH ADAMTS4 LOC100420572 AAK1 TUBB6 XRCC6 IGBP1P5 AC006111.1 AL139246.5 AFG2B LOC105370185 SYK UQCRC2 LINC02360 KRT18P62
PCDHGB7 BRINP3-DT TPP1 MAP3K20 PAWR MOK DGKI AL160291.1 ACTR5 RNF6 HNRNPA1 SLC35F4 AC025437.3 SPAG16 ATP6V1FP2 ENSG00000248999 LINC02402 PINLYP ZNF280D ZYX TRPC6P5 ENSG00000239985 UTS2R AP003049.2 NAPRT
SHPRH ENSG00000223782 NDUFS4 BBOX1 LAMA5 BPIFB1 SNRPD3 ALOX12B ENSG00000231441 TMSB15B ZNF566 RELCH PID1 AKR1B1 TEX10 AL662844.4 SLC12A2 ENSG00000227432 ENSG00000234174 AL161668.2 LINC02800 ATP10A NISCH ENSG00000243256 HMOX1
B3GALT1 NOL7 AL133346.1 P2RY2 HHATL-AS1 CCDC86 SNX6 ENSG00000271284 SHOC2 IGKV3OR22-2 CEP57 KIAA0930 CRYM AL603832.1 MIR6509 UBE2D3P3 RGS22 AC087362.2 BZW1-AS1 AC004160.1 ACTR8 ENSG00000283557 TIMP1 ZNF277-AS1 ENTPD6
HTD2 MTPN FCF1P10 MARCHF6 TMEM275 SNTG1 EIF5A LINC02742 CD86 OR8U1 AMHR2 RUNDC1 OTX1 SBDS AL391069.1 TCEAL9 LOC100422300 AC074344.2 LRIG1 ACAP2 ENSG00000225421 ENO1-AS1 ENSG00000280176 RPL17-C18orf32 LINC02482
SUCLG2 NOP56P2 AC015712.7 CTSB SLC20A1 ENSG00000279526 MTND5P33 ENSG00000230690 MCL1 PCDHGC4 ENSG00000281311 NLRP2 NRIP3-DT MARK3P1 IGLV9-49 AL513165.1 KRTAP22-2 INPPL1 VPS13A-AS1 TSC22D4 SV2B GSK3B PART1 ARHGAP36 AL354893.2
ENSG00000216519 STX5 TMC5 ENSG00000267282 RPL7AP46 PTPN6 ENSG00000275559 H2AC10P RN7SL211P ARID1B ENSG00000249212 EIF2S1 SERPINI2 ATP5PF ENSG00000218069 TDRD10 TP53BP2 RBM4 AC022400.4 USH1G ENSG00000215893 RTBDN MIR30D PEG3 RALGPS1
TRIDDENT ENSG00000204872 HESX1 LINC01504 ENSG00000225857 ENSG00000271889 TRAJ30 NPR3 TMEM120B CABLES1 CTXN1 HES2 NOTCH2P1 ENSG00000261884 PCLAF AGO2 RMND5A MSTO1 ZNF888 ENSG00000249140 ENSG00000235415 ENSG00000223559 GFRA1 CCDC184 PSD2-AS1
GRAMD1C RNA5SP237 CBY1 KDM5C AC087749.2 ANKRD22 BICRA RAPH1 RPL23AP31 AC010761.4 ENSG00000226693 RASD2 ENSG00000241825 BAK1 XKR8 AC009093.6 PLCE1-AS1 SPEN CD99P1 ENSG00000237137 HNRNPA3P16 GRHL2 TRGV5P ZBTB42 ENSG00000266988
SCTR-AS1 HSD52 AC006967.2 MAP2K5 SLC25A11 LINC01375 CSMD2 PTCD2P1 ECHS1 RN7SL141P BCL2L1-AS1 RFXANK ENSG00000257989 LOC124905119 CAMKK1 FAM133A RNA5SP127 ZNF84 LOC124900323 ENSG00000277986 OVOL2 PPFIA3 RPS20P31 DCHS2 ENSG00000271991
GXYLT1 ENSG00000277755 ENSG00000269473 ZGRF1 RPL3P9 AC005323.2 KDM4D ENSG00000204399 ZNF354C LOXL3 LERFS LATS2 RMP24P1 GID8 UBE2L6 ENSG00000224911 PIGZ LILRB5 AC092924.1 ZNF384 CNBD2 RNF227 ENSG00000281593 CCR5AS ENSG00000275634
ENSG00000237438 ENSG00000279255 AC117490.2 ENSG00000233626 AC068898.1 AC090791.1 DIP2C-AS1 PLEKHH2 JAG2 H3-3B CEND1 UQCRB UQCC4 ENSG00000259053 PRKCQ ARHGAP33 ENSG00000260213 PUF60 CDK4 TSR1 AL358452.1 CHRNB1 ENSG00000236814 DNTTIP1 FST
CIDEB LOC124901527 ENSG00000178146 MT-TW PAPSS2 MRPL49 TSLP JPH3 TMOD2 AC012676.3 AC021231.1 ENSG00000213925 SAP30 PLAU MTX3 LDAF1 SEC14L2 AF096876.1 LOC112268270 OR5P3 ATP5ME FXYD7 SEC23A ENSG00000261882 H2BC27P
LINC00609 ENSG00000264300 ASIP PARD6G-AS1 SRCIN1 CREB3L1 OSBPL3 DEGS1 PHOSPHO1 URGCP-MRPS24 HTR6 ENSG00000258590 ENSG00000232065 BMP8B OTUD6B-AS1 GAS6-DT ENSG00000234036 GNG12-AS1 SLC2A14 RPS4X SOWAHC AC074032.1 LOC100421023 EIF4E1B NDC80
ST14 ENSG00000283233 RPL7AP42 AC006017.1 ITGB1 TPM3 LINC01126 SATB2 AP000766.1 AC073389.1 ZNF529 ENSG00000224078 MIR4435-1 FUT4 CFTR RAP2A WSB2 RIPK1 VIPR1 PSTK ENSG00000243501 TEX35 ENSG00000250508 AL358781.1 TRBV6-8
YBX1 IDH3G ZBED4 COL5A2 AL590068.2 RESP18 AC027088.1 LOC100421387 IGSF22 MCM3 RNU4-77P FTL PELI2 RNU6-897P AP000873.3 SSX2IP UTP4 F2RL3 RNU6-179P HMGN4 LINC01550 OR6U2P CERS2 PBX1-AS1 ENSG00000178882
ARAP3 ENSG00000249669 GLOD5 TRMT1L RTEL1 MIDEAS-AS1 ENSG00000201827 LOC100130587 AC067930.1 PIWIL4-AS1 MIR4695 ABCF1 RN7SL3 CLBA1 ANXA7 SNX5P1 ENSG00000260057 UBTFL6 AC010997.2 RUVBL2 MYOCD REEP2 TAF8 ENSG00000248200 RNU1-19P
ENSG00000267334 ENSG00000226445 MAGEH1 AC020915.1 TMEM205 ENSG00000238164 ENSG00000219669 GFUS SYPL2 ERICH5 AL139123.1 OXR1 AC051619.8 AC074212.1 RNU6-939P IL4I1 USP8P1 ENSG00000258829 RUSF1 ABCA7 C1orf116 ENSG00000279940 OR13J1 H2AC15 RNF150
MPDU1 LINC01982 PSME2P4 LPIN3 RNU6-623P FOSB SOCS5P4 CLPTM1L TMEM147 CRACR2B ENSG00000266865 ZNF235 HSD17B4 SNORD11 RNA5SP393 AC011450.1 LINC03016 CC2D2B AC091979.1 CYB561D2 ANKRD20A3P CYP27C1 MALT1-AS1 SLC4A8 CAPN1-AS1
AC007619.1 TCEAL8 LSS KMT2D AL158152.2 RIGI FOXF1 LYPD6B SPANXN3 RPS20P29 FERMT1 AC002472.1 IFITM9P SPACA5 LOC100422519 MOSPD3 SRGAP3 PINK1 GPATCH2 ENSG00000270673 DICER1 FMN1 ENSG00000262074 ISLR2 LOC100132669
TUBGCP2 INCENP SH3PXD2A ENSG00000253428 PSENEN IFT46 ENSG00000268267 HSPA14 RN7SL812P ZNF181 WDR33 CPEB2 AL442125.1 G3BP2 CIAO2AP1 LINC00682 KLHL25P1 HNRNPM FAM89B RHOBTB1 HPS6 GPNMB AC005837.4 RNU6-1026P OR55B1P
ZSWIM8-AS1 SYNCRIP LOC389199 PTH ESPNL CUEDC1 EDRF1-DT OR8F1P ZNF608 ENSG00000254887 ENSG00000255204 ENSG00000235366 ENSG00000232298 ATP6V1B1 OR4A11P CSPG5 ENSG00000253549 S100A7A CCDC149 HSPB6 ENSG00000237920 AC022706.1 DOHH DPH5 APOL4
ASAP3 DCDC2B KDM3B EMC3 ENSG00000234170 MIR7973-2 RNA5SP148 RPL6P14 NETO2 AKAP17A ENSG00000244556 IGLV2-8 PIK3R5 NUFIP1 MAIP1 JUP ENSG00000255361 ENSG00000277967 ZGPAT CCL3 RPL7L1P16 BTBD9 ENSG00000264714 ENSG00000271880 ENSG00000259784
ENSG00000262879 DUX4L37 MTCYBP36 AL596244.1 AC008543.5 LZTS2 LOC105377134 MTHFD2P3 ZNF800 BMI1 AL391095.1 WDR31 OSGIN1 SLC29A3 SELENOW GINS3 IGHV1OR21-1 LINC00463 TRAJ33 PIGS KIF17 C16orf89 AL137009.1 CPLX4 AC021506.1
ATG10 ARHGAP18 RASSF3-AS1 SLC7A1 WDR5B PSMC1 AL022315.1 MTTP NOX1 LTBP3 TRBV19 SPC25 NCSTN AXIN1 AC015911.2 UGGT1 AL162231.2 ENSG00000245910 NCAPD2 ENSG00000226261 PEX5L ENSG00000267497 ENSG00000261472 IST1 ENSG00000244167
MIRLET7I EEF1A1P39 ENSG00000233902 ENSG00000225486 TRMT1 SEMA6A-AS2 RNF121 ARL16 COX8A NRL UBE2I-AS1 DANCR ENSG00000258993 ENSG00000250411 COL4A6 SNORD19 IFI6 GDA AFF4-DT ENSG00000238094 PGA5 MESTIT1 FAM171B AC105924.1 BEST4
GJB3 AP001107.2 LOC105374796 B3GALNT2 DEFB134 SNORA16A MACROH2A1 EEF1AKMT3 STARD7 ENSG00000269237 CCNO ALG5 LY6E MIR7-3 TM4SF4 ENSG00000251550 WDR38 TSR3 ACTMAP RAC2 ZNF682 AC103702.1 CAPS MIR3936 C5
ENSG00000266289 AL355300.1 AC018685.1 ENSG00000270202 ENSG00000235081 FOXD2-AS1 MGAM SCAMP2 VNN2 ERMARD RN7SKP164 RNU6-152P DEK ENSG00000237426 ENSG00000224086 ZBTB40 ENSG00000272356 AL357093.1 AL031848.2 CASQ2 UGT3A2 MT1B ANKRD20A5P COMMD5 DUSP23
ENSG00000244158 PITPNM1 DNM1 AC007494.2 UBASH3B AF111169.3 PICART1 SRD5A3 SLC35B3 FBXO6 AL135910.1 TRPM2 AL592182.1 USP4 AC068790.2 SENP3 DNAJC25-GNG10 CST11 ENSG00000279196 MTRF1L LOC124900222 LINC02693 PPP1R21 MAPT-IT1 ADAMTS7P3
ENSG00000226856 AC243773.1 CLCN5 RNU6-1105P ARHGAP12 ENSG00000225720 AP001271.1 ENSG00000235912 MAP4K4 C11orf58 ENSG00000279091 LMBRD2 TMEM167B CCND2-AS1 ENSG00000064489 TAS1R2 ENSG00000231684 ENSG00000262099 ENSG00000254973 AP001094.1 ENSG00000206854 BICD1-AS1 AC124893.1 SNORD113-5 RANBP9
FAM221B KLF14 ENSG00000274721 ENSG00000263396 RRAD LINC02072 CELSR2 TRIM38 KBTBD2 NHSL3 SCARA5 AC009309.1 COL4A2 KIF23-AS1 ENSG00000278236 ENSG00000213262 ATAD2 FRMD5 SCRT2 DNALI1 ENSG00000186676 KPNA3 MED31 TAF5L ENSG00000279227
AL445074.1 LINC02372 ENSG00000215909 AC010201.1 HM13-AS1 KIAA2012 ENSG00000237380 SNORA63B ENSG00000248993 PLAAT1 RPL12 AC007922.1 ENSG00000241456 LINC00112 AC008154.1 RNU6-1138P GBP1 MED10 WHAMM DMTF1 DRC11 EEF1A1P21 RNU6-409P ENSG00000177261 RAVER1
ENSG00000261691 LINC01168 TM4SF20 ENSG00000223774 INGX SULT1E1 USP7P1 PRKCSH AC117394.2 ENSG00000259839 ENSG00000279391 ARHGEF26-AS1 CTTN CEPT1 SCGB3A1 SPRED1 AC009248.2 MAT2B PSTPIP2 ENSG00000213513 GOLGB1 ENSG00000202217 BLOC1S5-TXNDC5 AC008264.2 ENSG00000235910
AC002384.1 SLC4A10 MYCN AC135050.3 AC074194.1 ANGEL2 ENSG00000228340 TRAV3 MIR874 CFAP69P1 ADPRM ENSG00000232525 SLC4A4 RAP1GAP ZNF780B ENSG00000243828 SLC1A6 FBXO4 ENSG00000231397 KCNMB2 AC006487.2 CCDC196 TRBV27 CCDC169 MIR8064
ENSG00000251011 AC078846.1 RIPK2 AL162424.1 CEBPZOS CADM4 SLC25A5 NAPA AC007390.2 RN7SL41P DNAL1 MTUS1 SLC35F2 ENSG00000270067 ATF7-AS1 ABHD5 DPH2 ZNF573 AL109659.1 PLAC8L1 ENSG00000251537 RSL1D1 HYAL4 RNU5F-4P ENSG00000228184
CHGB ENSG00000268153 ZNF33B SLC25A29 AL365258.1 KCNE2 MAP1LC3B ENSG00000279004 ENSG00000259416 AC003685.1 ENSG00000235151 AQR FUNDC2 OASL2P LOC124901612 FBXL2 ENSG00000277479 ENSG00000250848 ENSG00000272921 LBX1-AS1 ENSG00000279715 ENSG00000279758 TMED8 MAT2A AC090503.2
ZNF696 BCL7B ENSG00000213478 POLR2D ENSG00000262962 ENSG00000232793 KRTAP2-4 LOC101929577 LETM2 LINC02123 CLDN1 ENSG00000228393 KCNE3 ENSG00000275106 EIF3A ENSG00000233403 DYNAP CYP27B1 TRAPPC10 RNA5SP442 SUGCT NUP42 KSR1 AL031775.2 DHCR7-DT
ENSG00000254938 ENSG00000250330 LOC646112 ENSG00000236538 RPL21P69 CPAP ASS1P7 AC068473.5 ENSG00000272205 DMD GCNA BRAP CAND1 AC092325.1 FGFBP1 LINC00324 ENSG00000272021 RPL7P3 ANO9 HOXA6 RNA5SP250 IL17RC LOC124900322 TRIM8 TM2D1
PRAMENP NCOR2 CYP11A1 AC097358.2 AC007731.3 TM6SF1 AC005244.2 SPMIP2 P2RY12 LINC00562 MIR550B2 SAT2 ENSG00000278621 AC109479.3 MIR1264 ENSG00000270874 ENSG00000280890 SERINC5 ASF1B ENSG00000224220 AC023946.1 PNMA2 RPS2P39 RNU2-51P ATP11C
IL12RB2 ENSG00000188985 PUSL1 CIP2A AP001046.1 SAMTOR ENSG00000279772 GUSBP11 RNU6-1266P ENSG00000237530 NHSL1 LIPC-AS1 RPSAP43 ZNF267 MMP25 ENSG00000279067 ENSG00000275502 PPP1R36 IDS MIR659 ACP1 ENSG00000223910 OLFML3 ANXA1 NUP37
AC016700.3 MARK2P5 ENSG00000270915 GAREM1 AC026458.2 NIT2 PTDSS2 RN7SKP10 SUCLG1 AC010982.1 SEMA3G BMAL2 IFT56 OR4B1 AC113391.2 ENSG00000260395 ZIK1 IFT122 STK32B USP27X SLC30A6 NKIRAS1 RPL21P102 NTNG1 RNU7-73P
LOC124900362 AC233728.1 AP001180.2 AC008669.1 ENSG00000241723 ENSG00000223621 TTC9-DT ENSG00000279329 SLCO2B1 ENSG00000259380 PLEKHG5 TMEM273 LINC02262 OR5H3P COL23A1 AC132872.1 SCG5-AS1 ENSG00000227835 GRIN3A RNU6-859P AC012613.2 HOXB5 GBP5 LINC01345 MIR8055
RN7SL73P WDR83 INSL6 MPHOSPH10 AC100807.2 RAMP1 C5AR2 TK1 PPT2 AC104389.5 AMD1 ENSG00000216775 RNA5SP75 PHLDB2 ACOXL ENSG00000275468 CERS3 AL353708.3 AC022596.2 NPRL2 ENSG00000245385 AC122136.1 FEV ASPNAT CCL4L2
VWA5B2 ENSG00000201428 AP000146.1 FCRL5 ZNF470 UBE2D2 STAG3 RN7SKP23 ENSG00000279339 TRIM35 RPL14 AC013652.2 ZNF142 ENSG00000236858 EXOC8 ENSG00000236762 TRAPPC14 PPWD1 ZBTB20-AS4 ENSG00000239523 LOC101929073 VANGL1 ZBED5-AS1 ENSG00000249141 ENSG00000260328
RPL7AP70 NELL2 RUSC1-AS1 AC122710.1 SS18L1 MANBA NR2E1 PGM1 GMEB1 BMPR2 HNRNPH2 AC105265.4 ENSG00000224585 TOMM40L ARHGAP44 TLCD1 AC090023.2 TBC1D10A RABGAP1L-AS1 AL122023.1 AP000722.1 MTND4LP5 AC027541.1 UBE2E3 GTF2E2
ENSG00000259725 SNORD5 WASHC2A ENSG00000256742 USO1 PTPN3 ENSG00000280022 MIR130A SNORD32A MAN2A1 AP003031.1 ENSG00000215156 ADNP2 MIR4698 SRGAP2B PRR15 LINC00484 NR1H4 RNU1-58P NDUFB11 RIBC2 RNU6-713P PRDM10-DT ENSG00000246323 NCEH1
ETNK2 TIGD3 ACTR1B ANAPC2 ABCE1 AC015802.5 PPIG SOD3 AC009119.2 ARMS2 LINC00452 AC130371.1 ENSG00000249920 AC115102.1 SH3BGRL3 CD80 ENSG00000213875 USP46-DT AL451137.2 RIC1 PHOX2B LINC01960 RGS14 LNCATV RPRD2
LCTL ENSG00000235924 LINC01943 TRAJ56 LRIG3-DT ZNF532 ENSG00000255568 TLE6 DLG5 PDE2A LINC02043 ENSG00000272162 ENSG00000175841 TPH1 ENSG00000112541 EXOSC6 AL645608.2 SCAF4 PEA15-AS1 KRT18P7 THOC6 LINC02024 UTRN ENSG00000226098 EMC1
ENSG00000254835 NPHP3 ENSG00000258474 LINC01121 ENSG00000255193 CHST7 TIPRL CDK3 MIR5197 ZNF701 TOMM20P2 SERPINA10 C2CD4B BSCL2 AC234917.1 AP005210.1 PATE2 TRIM34 RNU6-1324P SLC41A3-AS1 SLC35H1 IK PRPF39-DT ANKFY1 U2SURP-AS1
CIMAP1B ENSG00000215326 ELP6 DUBR AL356608.1 PAFAH1B3 PSMA3-AS1 FOXP4 MIR99AHG GREB1L-DT AC233992.3 CCDC126 RNU6-213P CCL13 RN7SL574P NRROS ENSG00000279602 AL355001.2 TSPYL4 PLEKHG1 AC092435.1 IGHV3-21 RRP7BP CUTA DENND2C
TRD-AS1 NOLC1P1 LINC01275 KCNN3 AC117465.1 SLC22A4 PACSIN3 HAUS5-DT MIR6819 ABCA5 DRG2 AC092675.2 AC092848.1 ENSG00000223725 MIR548AR ENSG00000277830 PRAP1 FGFR1 NR2F1-AS1 NOAZFP HDAC7 PECR NRG2 SIRPB1 KLHL7
PRSS56 LINC03017 COA6 SORCS2 MESD ENSG00000203804 MYEOV ZNF333 ERI1 C15orf32 WDR89 LINC02576 IFNA5 JADE2 ENSG00000279689 RAPGEF2 ENSG00000280329 DCX RAF1 ENSG00000214900 AC012313.5 AL353813.1 ENSG00000238246 RAD51D ENSG00000213174
AC090618.1 GLB1L3 ENSG00000260971 ZNF483 ARL13B LOC105375924 ASB18 ENSG00000257531 SLC6A11 LAT2 AL445190.1 ATP6V0CP3 FOXR1 SNCAIP AC040174.1 GGT1 MIR221 ID2 RPL35AP10 AC022509.4 SNRNP27 SCAND3 NOL3 RNF43 PTPRD
ENSG00000260051 ENSG00000250984 PM20D2 SLC35A4 EPM2AIP1 COPRS SCG3 HMGN1 RNU6-351P TGIF2 RNF169 ENSG00000251135 LINC01255 AC104823.1 LINC00639 ENSG00000225328 ENSG00000256826 TM9SF2 ANKRD33 NPM2 PRR4 CKMT2-AS1 BSPRY PMP22 AASS
ZNF818P PLEKHJ1 SNAP23P1 STXBP6 LINC01339 AL450469.1 PIANP ENSG00000227227 ENSG00000275395 C3orf80 NLGN1-AS1 NIFK EPB41L2 ENSG00000249209 LRRC75B TBC1D19 ENSG00000216710 MIR4487 ENSG00000279133 COXFA4L2 AP001476.2 CATSPERQ ADI1 PRKAR1B-AS1 IAH1
EIF5B RNA5SP29 MIR3165 ERMP1 AQP10 AC009716.1 SLFN11 BAZ1A-AS1 GPM6A SLC39A2 AL110504.1 MIR3650 PPP1R14B AC024257.4 RPL8P5 HIPK1-AS1 ENSG00000213087 PET117 RN7SKP261 ENSG00000177337 ARFGEF3 ITGAV AC012456.2 ENSG00000267168 AC040170.1
LYPD8 SEPTIN7 MIR561 ESRRA RNU1-8P TNFRSF10C DDX31 SCGB2A1 ABHD15 AC103808.1 THEMIS2 AC004263.1 TRPA1 RNU6-316P ENSG00000221031 NCBP2AS2 CSE1L-DT TSPAN33 PASK PRNP ARMCX6 MYO3B FAM47E-STBD1 ENSG00000229067 ENSG00000283304
EEF1A1 ENSG00000229046 LINC03042 NUDT17 RNF32-DT ENSG00000234502 CD48 TBCA ENSG00000246877 AC010531.7 ENSG00000260565 NUMBL PXDN NPC1L1 RPS17P5 ITGA2B FANCB EEF1A1P35 BTBD9-AS1 SNORA74 AL359382.1 AC099524.1 NSRP1 TUBA3D PLEKHG3
PSMD14 SMO PAPPA-AS1 RNF182 ENSG00000272192 SNX19 C21orf58 SLC41A1 CEMIP2 NDFIP1 PNMA1 FAR1 ENSG00000274922 ENSG00000267047 ENSG00000244265 LILRA4 AC006557.3 PPM1K-DT LRRC37B ENSG00000215353 ENSG00000248202 LINC00330 ENSG00000249333 LOC124900775 ENSG00000234773
TBL2 EXD3 CCL3L3 CDKN2A ENSG00000233155 XPO6 ENSG00000276609 AC015660.3 NOTO PLEKHG7 PRP4K ENSG00000215319 MIR361 ENSG00000232554 AC032019.1 SFTA3 ENSG00000248215 ENSG00000258010 CCDC9 CPNE5 SOWAHB LOC105369558 AC144450.1 ZNF148 DGAT1
ENSG00000262870 ENSG00000279076 TMEM92 ESRRG AC003986.1 MICALL2 FBXO34-AS1 WNT10A MTRR PARP8 MIR3198-1 MIR5699 NBPF12 ATP6V1H SLC7A6 ZNF563 TMED2 AC004080.2 NBR1 CMIP ESPN POLD3 TRIM16L PDLIM1 RN7SL165P
MFNG AL031772.1 FABP5P5 MAP3K2-DT MRPL2 RN7SL184P STYX TIGAR ENSG00000253379 OVCA2 SLC30A1 AL162582.1 RPL31P46 NPTX1 MED1 AL359764.1 BTNL2 TRIP11 BBLNP1 ENSG00000280040 SEC62 FAM161B RN7SKP37 CENPB POU1F1
PSMD10 ENSG00000254702 OR6C74 RBBP6 MIR3130-1 SNORD53B AC018607.1 ENSG00000258457 AC091965.1 GMIP RNF181 MTFMT TSC22D2 C1orf21 PEF1 ENSG00000280307 HSPA8P15 SLC27A4 LOC101928565 LINC00933 TNFRSF11B DNAJC14 ENSG00000225173 AC091729.2 OAZ3
APEX1 UBE2W AC018832.1 BCAN-AS2 AMN1-AS1 CNIH4 CDC34 TMEM150B ANKRD6 MIR449C GMPR MTCYBP39 RN7SKP223 RPSAP13 ZNF91 MIR494 RHOG ENSG00000279250 SYTL3 ENSG00000233720 ASB1 NAGS ENSG00000236445 RNA5SP351 PDZRN3
ENSG00000229104 ALG13 AC099499.1 ENSG00000239265 ENSG00000279995 ZNF155 DIAPH2 FEM1B GNA11 IER5 SYCE1L AC008494.3 PPP1R12C SEM1 C21orf91 KLHL29 ARHGEF1 DNAJC3-DT EME2 MMP10 LINC02288 LL0XNC01-250H12.3 ENSG00000218537 KCTD2 AL031274.1
AC025174.1 ENSG00000233108 SMYD2 AL358215.1 ENSG00000279049 LYRM9 ENSG00000261226 LINC01353 TMEM191C FAM86B2 HPF1 CCDC150P1 HEMK2 AP4S1 TXK COX10 MTERF3 ATOH1 ZNF433 LOC105376713 MIR3170 ENSG00000231799 SCN8A TRDD3 PRMT2
ATP8A1 PRORSD1P LINC02111 KIF13B SLC2A5 Z98752.4 SNORA3B SSBP1 ENSG00000264834 ARID5B AC137630.2 PLCB4 ENSG00000259722 NPLOC4 SLC25A6P3 ARCN1 ARHGEF10L FCRL2 ENSG00000273217 ENSG00000176659 FARS2-AS2 RER1 ZNF674-AS1 MPLKIP RHOBTB2-AS1
STX18-AS1 FBXL18 AL357315.1 RNA5SP178 AP000692.1 ENSG00000238286 LINC00460 ENSG00000239332 ENSG00000212127 ENSG00000267165 MSH5 ZNF652 AC145207.6 SLC9B1P1 AC012560.1 AC093496.1 SEC61A1 PPP1R18 PROM2 AL732292.2 LINC00898 PGLS-DT MIR6876 GPR155 SIRAL1
SUGT1-DT SSR4P1 CHUK AL359095.1 DVL3 DNAJB4 ENSG00000235266 ENSG00000225385 ENSG00000228169 LOC100420057 EEF1A1P31 DFFA GPR161 TUSC1 HECW2-AS1 MIR216A THBS3-AS1 ENSG00000280155 ENSG00000260103 AP5B1 SMYD3 UBE2E2 CITED1 TIMM9 IGHV3-63
CKAP2L TRAF2 VAPB ENSG00000247317 LDC1P AC084756.1 AC004156.1 GGNBP2 EXOG YIPF7 AC016722.3 GSE1 MSH3 DPF2 AC091027.1 LINC00574 OLIG3 AC099811.5 AC034102.3 AC007610.2 MOGAT1 AL158835.2 MYO1A CHD2 AC009166.1
ACOT8 LINC00881 FGF7 RNA5SP280 LINC00838 ATP8B1-AS1 MMP28 LYAR UST ENSG00000259687 LINC01231 ZNF165 SMOX CNPY3 TRAJ23 TSN SNORA80A NKAPD1 ENSG00000145075 TBX2 BAIAP3 CARMIL3 LGALS3BP LOC107986951 CLCA4
CCNI2 FKBP9P1 AL355974.1 PNRC1-DT RNU6-1086P MIR3153 ZNF213-AS1 RUNX2 DPPA3P7 MIR3619 ENSG00000257896 ADGRB3 ENSG00000229143 AP4B1-AS1 MIR1302-1 ENSG00000226243 MON1B RNF213-AS1 TRIM80P NALT1 TLE3 NUB1 TAB3 LINC02845 FOXO4
